stutter disorder
Homo sapiens, GenCC gene-disease validity submissions

Identifier: MONDO:0000723

Genes (1):
- PPID (peptidylprolyl isomerase D): limited (autosomal dominant, PanelApp Australia) PMID:37977818
